Transcription factor: HSFY1 (heat shock transcription factor Y-linked 1)
Species: Homo sapiens
Database: ChEA3 tissue library, skin
Content: genes co-expressed with the factor in samples of this tissue

Co-expressed genes (300):
AC110926.4, AC016712.1, SLAMF6, FRMPD3, IGHVII-30-43, AC131263.1, FTLP6, RPSAP36, PNLIPP1, AL365202.1, HSPE1P10, SLC30A2, RP11-333E13.4, IGHVII-20-3, TMEM145, RP1-217P22.2, RP11-339B9.1, DIRAS2, DOCK5, YWHAQP5, CARM1LP, IZUMO1, IZUMO2, AC004824.1, AC004824.2,
RP11-624J6.2, CTD-2568A17.1, PNLIPRP1, EIF3EP2, NYAP2, AL132640.1, LRRC74BNL, FBXW10, SNRPEP2, C1orf167, CDH18, RPL7P41, LINC03042, IL23R, ZNF169, STMND1, HSCB, SLC36A3, RP11-551L14.4, LINC00674, CABP4, C6orf163, AL354828.2, WFDC8, KRT18P59,
AC008759.1, BNIP3P28, PDCD6IPP2, ARHGDIG, AC144530.1, AP006285.1, AP006285.2, RP11-231P20.6, RP11-58E21.1, APOC1P1, MTND4P30, EXOC3L2, BRDT, KCNJ11, ABHD1, IAPP, OPN1SW, SIGLEC11, AC090154.1, INGX, MEI1, SULT2A1, ACTG1P9, NPAP1P2, RP11-124D2.7,
TBC1D30, CDH15, CYP17A1, CTB-167G5.6, RP11-665C16.9, APOF, MEFV, AL645728.1, AKR1D1, AL353898.1, CYP3A43, PRSS40A, NECTIN4-AS1, PDZD7, TAF1L, VSTM1, RP11-270M14.1, MIOX, SVOP, KCTD19, RP11-231P20.2, RP11-229P13.2, SLC26A8, RP11-365F18.3, OTUD6A,
POLN, VENTXP4, TCF23, ACOXL, CEACAM22P, RASL10B, CLEC3A, PABIR3, FLT3LG, RP1L1, PLA2G2C, RP13-198D9.4, GP2, RP11-346I3.2, PDILT, RP11-566K19.12, AC007347.1, TPTE2P2, NR1I3, SIDT1, FLJ42102, AC105339.1, IRGM, ARHGAP42P5, GDF5-AS1,
RP5-1198O20.5, DMBT1L1, RP11-2I17.1, CTB-159G17.3, MDS2, AC012454.4, RPS6P20, RP11-480I12.9, SLIT2, OLA1P2, SPIB, HMGB1P39, F2RL3, BCL2L15, CATIP, ATP1A4, FAM153CP, BSND, MILR1, LRMDA, IL12RB1, SLC12A3, HERC4, RPS11P6, CD22,
ATP6V0D2, AC093826.1, RP11-483G21.3, CDH17, KLRC1, RP11-111M22.2, SPMIP11, HSD11B1L, KRTAP9-6, CTD-2651B20.5, CTD-2501B8.1, NMUR1, PRAM1, G6PC1, SEC14L4, GIMAP2, IYD, SPATA31A7, RP11-147I3.1, METTL6, CERKL, CASP16P, ZIM3, GYPE, DACT3,
RP11-347C12.3, LGSN, RSPH10B2, AC004953.1, LPO, MGARP, SLC23A3, SCIMP, SLC52A1, FRRS1L, AC005086.2, CTB-159G17.4, CTD-2521M24.4, ARL11, CLEC4C, CRIPTO3, CEP164P1, PLAAT3, TLCD3B, TBXA2R, AGXT, NPHS1, RP11-158I3.1, MTCO1P25, AC005176.2,
AC111200.2, TSC22D2, ITGA2B, AP3B2, RP11-77H9.1, AC009967.3, OCEL1, SEMA6B, KCNK3, UNGP1, AC073657.1, FCRL2, OR51E2, TMEM191C, TMEM150B, RP11-728C8.1, GTF2IP11, DYDC1, ZNF567, AC074019.2, HAMP, ZFR2, ENPP6, TERB1, RPL7P46,
MESP2, PSMD10P2, HAVCR1, C5AR1, RP11-617J18.1, OTOA, NOS2P3, MRPS17P1, NMNAT1, AC005086.1, TBC1D27P, PCDHGA8, PTGES3L, MTFMT, PDE4C, LIX1L, RP11-586D19.1, PIGBOS1, CFAP97D1, BEAN1, RP11-23E10.4, AC006011.4, ATP5F1EP2, MARCKS, CTRC,
ANKRD16, PAFAH1B2, LRRC36, LILRA2, ELOCP33, CHURC1-FNTB, AC107081.1, FRMPD1, DNAJB13, ADRA1A, LILRB1, CAPZA1, C16orf95, SCN3B, CDC20B, MINAR2, MRLN, ACSL6, RPL29P25, RP3-499B10.3, ZNF157, RP13-580B18.1, HRH4, SHC1P2, RP11-153I24.5,
RHBG, CH17-262O2.2, SPACA6, GUSBP5, RP11-791G16.2, COMMD8, ANXA13, RTBDN, IL40, PLEKHD1, RP11-1348G14.1, ADARB2, DKK1, CTSW, CAGE1, CLEC4M, ZNF785, ADGRD2, FER1L5, NEURL1, CNTNAP5, CTC-539A10.7, PRR27, DFFB, PRXL2C
